Organism: Homo sapiens
Source: Harmonizome dataset Pathway Commons Protein-Protein Interactions
Set type: interacting protein
Association: protein-protein associations from low-throughput or high-throughput protein-protein interaction data
Measurement: association by data aggregation

Genes (11):
MAPK3, MAPK1, CDC42, GNAI1, ABCC1, SIVA1, GNA12, GNA13, RAC1, RHOA, PLCG1

Gene list: S1PR4
sphingosine-1-phosphate receptor 4. This gene is a member of the endothelial differentiation, G-protein-coupled (EDG)) receptor gene family. EDG receptors bind lysophospholipids or lysosphingolipids as ligands, and are involved in cell signalling in many different cell types. This EDG receptor gene is intronless and is specifically expressed in the lymphoid tissue. [provided by RefSeq, Jul 2008] (NCBI Entrez Gene Database, 8698)
Link: http://www.ncbi.nlm.nih.gov/gene/8698
